# regulation of cytokinesis (GO:0032465)

Organism: Caenorhabditis elegans
Source: WormEnrichr library GO Biological Process GeneRIF
Set type: genes linked to the term through PubMed papers that mention both

Genes (32):
acs-1, air-1, air-2, ani-1, car-1, ccm-3, cdc-25.1, cgh-1, chc-1, cyk-4, dcap-1, fli-1, gck-1, lem-3, let-502, let-99, nmy-2, nud-1, par-4, plk-1, pph-6, ptc-3, rab-11.1, rei-1, rhgf-2,
sep-1, tlk-1, unc-45, unc-59, unc-60, unc-61, zen-4
